Organism: Sus scrofa
Source: Gene Ontology annotations
Aspect: biological process
Evidence codes: IBA biological aspect of ancestor; IEA electronic annotation

Genes annotated directly (1):
- MEI1 (meiotic double-stranded break formation protein 1): involved in, IBA

Genes annotated directly: involved in, IEA (6):
A0A8W4FLE8, ATM, BIRC5, M1AP, MSH5, ZCWPW1

Further genes annotated to more specific terms (87):
A0A5G2R093, ACTB, ACTR10, ACTR1A, ANKLE1, BAG6, BRCA2, BRDT, BRIP1, BRME1, C1H14orf39, C1orf146, CAPZA1, CAPZB, CCNB1IP1, CENPS, CENPX, CNTD1, DCTN1, DCTN2, DCTN3, DCTN4, DCTN5, DCTN6, DDX4,
DMC1, DNMT3L, EME1, EME2, ERCC4, F1RX69, FANCD2, FANCM, FBXO47, FIGNL1, FIRRM, FOXJ2, FOXJ3, HFM1, HORMAD1, HORMAD2, HSF2BP, IHO1, ING2, KASH5, MAJIN, MEI4, MEIKIN, MEIOB, MEIOC,
MND1, MSH4, MUS81, NDC80, PSMC3IP, PTTG1, RAD51C, RAD54B, RAD54L, RFFL, RMI1, RPL10L, SGO1, SGO2, SHOC1, SLC25A31, SLX4, SPATA22, SPO11, SUN1, SWSAP1, SYCE1, SYCE1L, SYCE2, SYCE3,
SYCP1, TDRD9, TERB1, TERB2, TEX11, TEX12, TOP2B, TOP6BL, TRIP13, UBR2, UCHL3, ZSWIM7

GO term: meiosis I
The first meiotic nuclear division in which homologous chromosomes are paired and segregated from each other, producing two haploid daughter nuclei.
Identifier: GO:0007127
Synonyms: meiosis I nuclear division
Parent terms: is a meiosis I cell cycle process; is a meiotic nuclear division
Child terms with annotated genes: reciprocal meiotic recombination (45); male meiosis I (13); female meiosis I (5); dynein-driven meiotic oscillatory nuclear movement (11); homologous chromosome segregation (35)
